PMC5516996 F5
Homo sapiens, Enrichr library PFOCR Pathways 2023

Study: PMC5516996
Set type: genes read from a pathway figure of a published paper
Resource: https://pfocr.wikipathways.org/

Genes (18):
- E2F4 (E2F transcription factor 4)
- DBF4 (DBF4-CDC7 kinase regulatory subunit)
- SKP2 (S-phase kinase associated protein 2)
- CDC25A (cell division cycle 25A)
- ORC6 (origin recognition complex subunit 6)
- ORC2 (origin recognition complex subunit 2)
- CDK7 (cyclin dependent kinase 7)
- CDC45 (cell division cycle 45)
- BUB3 (BUB3 mitotic checkpoint protein)
- ORC3 (origin recognition complex subunit 3)
- ORC4 (origin recognition complex subunit 4)
- CDC20 (cell division cycle 20)
- RAD21 (RAD21 cohesin complex component)
- CDC7 (cell division cycle 7)
- CDK2 (cyclin dependent kinase 2)
- PCNA (proliferating cell nuclear antigen)
- SMC3 (structural maintenance of chromosomes 3)
- SMAD4 (SMAD family member 4)
